Compounds and their targets, DrugCentral
Organism: Toxoplasma gondii

adenosine: Adenosine kinase (AK; pKi 5.05; kinase)
brodimoprim: Bifunctional dihydrofolate reductase-thymidylate synthase (Q07422; pIC50 7.77; enzyme)
mebendazole: Calmodulin-domain protein kinase 1 (CDPK1; pIC50 6.17; kinase)
methotrexate: Bifunctional dihydrofolate reductase-thymidylate synthase (Q07422; pIC50 8.85; enzyme)
pemetrexed: Bifunctional dihydrofolate reductase-thymidylate synthase (Q07422; pIC50 6.37; enzyme)
pyrimethamine: Bifunctional dihydrofolate reductase-thymidylate synthase (Q07422; pIC50 6.409; enzyme)
raltitrexed: Bifunctional dihydrofolate reductase-thymidylate synthase (Q07422; pIC50 6.32; enzyme)
risedronic acid: Farnesyl diphosphate synthase (FPPS; pIC50 7.13; enzyme)
triclosan: Enoyl-acyl carrier reductase; Enoyl-acyl carrier reductase ENR (ENR; pIC50 7.82; enzyme)
trimethoprim: Bifunctional dihydrofolate reductase-thymidylate synthase (Q07422; pIC50 8.14; enzyme)
trimetrexate: Bifunctional dihydrofolate reductase-thymidylate synthase (Q07422; pIC50 8.29; enzyme)
